# hsa-miR-553

Organism: Homo sapiens
Source: Harmonizome dataset TargetScan Predicted Conserved microRNA Targets
Set type: microRNA
Association: target gene-microRNA associations predicted using conserved miRNA seed sequences
Measurement: association by computational motif search

microRNA 553. microRNAs (miRNAs) are short (20-24 nt) non-coding RNAs that are involved in post-transcriptional regulation of gene expression in multicellular organisms by affecting both the stability and translation of mRNAs. miRNAs are transcribed by RNA polymerase II as part of capped and polyadenylated primary transcripts (pri-miRNAs) that can be either protein-coding or non-coding. The primary transcript is cleaved by the Drosha ribonuclease III enzyme to produce an approximately 70-nt stem-loop precursor miRNA (pre-miRNA), which is further cleaved by the cytoplasmic Dicer ribonuclease to generate the mature miRNA and antisense miRNA star (miRNA*) products. The mature miRNA is incorporated into a RNA-induced silencing complex (RISC), which recognizes target mRNAs through imperfect base pairing with the miRNA and most commonly results in translational inhibition or destabilization of the target mRNA. The RefSeq represents the predicted microRNA stem-loop. [provided by RefSeq, Sep 2009] (NCBI Entrez Gene Database, 693138)

Genes (22):
- ARID2 (AT-rich interaction domain 2)
- FOXO3 (forkhead box O3)
- LDLRAD2 (low density lipoprotein receptor class A domain containing 2)
- COMMD3-BMI1 (COMMD3-BMI1 readthrough)
- BMI1 (BMI1 proto-oncogene, polycomb ring finger)
- CHST1 (carbohydrate sulfotransferase 1)
- SLC12A5 (solute carrier family 12 member 5)
- PLAGL2 (PLAG1 like zinc finger 2)
- NR3C2 (nuclear receptor subfamily 3 group C member 2)
- ARHGAP1 (Rho GTPase activating protein 1)
- BCL11A (BCL11 transcription factor A)
- HNRNPUL2 (heterogeneous nuclear ribonucleoprotein U like 2)
- CEP350 (centrosomal protein 350)
- BDNF (brain derived neurotrophic factor)
- RNF139 (ring finger protein 139)
- RPS6KA3 (ribosomal protein S6 kinase A3)
- SOX4 (SRY-box transcription factor 4)
- FZD5 (frizzled class receptor 5)
- NR2C2 (nuclear receptor subfamily 2 group C member 2)
- FOXF1 (forkhead box F1)
- POU4F1 (POU class 4 homeobox 1)
- ZIC4 (Zic family zinc finger 4)

Link: http://www.targetscan.org/cgi-bin/targetscan/vert_70/targetscan.cgi?mirg=hsa-miR-553
